# 14-cell embryo Ce

Organism: Caenorhabditis elegans
Source: WormBase development annotations

E-cell has divided into Ea and Ep. Contains 14 cells.

Genes expressed at this stage (1):
- mom-2 (Protein mom-2): WBPaper00050597

Identifier: WBls:0000084
Parent terms: is a occurrent; is a C. elegans life stage occurring during blastula embryo; part of blastula embryo Ce
